# TG(20:2n6/18:1(11Z)/22:2(13Z,16Z))

Organism: Homo sapiens
Source: Harmonizome dataset HMDB Metabolites of Enzymes
Set type: metabolite
Association: protein-metabolite associations by manual literature curation
Measurement: association by literature curation

Genes (34):
- APOA1 (apolipoprotein A1)
- APOA4 (apolipoprotein A4)
- APOA5 (apolipoprotein A5)
- APOB (apolipoprotein B)
- APOC3 (apolipoprotein C3)
- APOE (apolipoprotein E)
- CD36 (CD36 molecule (CD36 blood group))
- CEL (carboxyl ester lipase)
- CES1 (carboxylesterase 1)
- CETP (cholesteryl ester transfer protein)
- CPT1A (carnitine palmitoyltransferase 1A)
- CPT1B (carnitine palmitoyltransferase 1B)
- CPT2 (carnitine palmitoyltransferase 2)
- DGAT1 (diacylglycerol O-acyltransferase 1)
- DGAT2 (diacylglycerol O-acyltransferase 2)
- LIPA (lipase A, lysosomal acid type)
- LIPC (lipase C, hepatic type)
- LIPE (lipase E, hormone sensitive type)
- LIPF (lipase F, gastric type)
- LIPG (lipase G, endothelial type)
- LPL (lipoprotein lipase)
- MGLL (monoglyceride lipase)
- MOGAT1 (monoacylglycerol O-acyltransferase 1)
- MOGAT2 (monoacylglycerol O-acyltransferase 2)
- MOGAT3 (monoacylglycerol O-acyltransferase 3)
- MTTP (microsomal triglyceride transfer protein)
- P4HB (prolyl 4-hydroxylase subunit beta)
- PLB1 (phospholipase B1)
- PNLIP (pancreatic lipase)
- PNLIPRP1 (pancreatic lipase related protein 1)
- PNLIPRP2 (pancreatic lipase related protein 2 (gene/pseudogene))
- PNPLA3 (patatin like domain 3, 1-acylglycerol-3-phosphate O-acyltransferase)
- PNPLA4 (patatin like domain 4, phospholipase and triacylglycerol lipase)
- SLC27A1 (solute carrier family 27 member 1)

Link: http://www.hmdb.ca/metabolites/HMDB53384
